Organism: Arabidopsis thaliana
Source: Gene Ontology annotations
Aspect: biological process
Evidence codes: IBA biological aspect of ancestor; IDA direct assay; IGI genetic interaction; IMP mutant phenotype

Genes annotated directly (61):
- EXPA17 (expansin A17): involved in, IMP PMID:23872272; IBA
- LAX3 (uncharacterized protein): acts upstream of or within, IGI with AUX1 PMID:18622388
- RPT2a (regulatory particle AAA-ATPase 2A): acts upstream of or within, IMP PMID:15073153
- CLE17 (CLAVATA3/ESR-RELATED 17): involved in, IGI with CLE16 PMID:35519820
- LOX5 (PLAT/LH2 domain-containing lipoxygenase family protein): involved in, IMP PMID:17369372
- PIP5K2 (phosphatidylinositol-4-phosphate 5-kinase 2): acts upstream of or within, IMP PMID:21894193
- XBAT32 (uncharacterized protein): involved in, IMP PMID:15584963; IMP PMID:20511490
- ASA1 (anthranilate synthase alpha subunit 1): acts upstream of or within, IMP PMID:18435826
- SKP2A (F-box/RNI-like superfamily protein): involved in, IMP PMID:18036202
- AIL5 (AINTEGUMENTA-like 5): acts upstream of or within, IGI with AIL6, AIL5, AIL7 PMID:29078398 | involved in, IBA
- AT2G17500 (Auxin efflux carrier family protein): involved in, IMP PMID:22504182
- LOX1 (lipoxygenase 1): involved in, IMP PMID:17369372
- PCN (Transducin family protein / WD-40 repeat family protein): acts upstream of or within, IMP PMID:22158464
- BIG (auxin transport protein (BIG)): involved in, IMP PMID:15681664; IMP PMID:9165751
- AT2G18480 (Major facilitator superfamily protein): involved in, IMP PMID:23684976
- NodGS (nodulin/glutamine synthase-like protein): acts upstream of or within, IMP PMID:21533644
- AT4G35910 (Adenine nucleotide alpha hydrolases-like superfamily protein): acts upstream of or within, IMP PMID:24774365
- CLE16 (CLAVATA3/ESR-RELATED 16): involved in, IGI with CLE17 PMID:35519820
- TIR1 (F-box/RNI-like superfamily protein): acts upstream of or within, IMP PMID:9436980
- NOXY2 (uncharacterized protein): involved in, IMP PMID:17369372
- AT5G43590 (Acyl transferase/acyl hydrolase/lysophospholipase superfamily protein): involved in, IBA
- ATMPK13 (Protein kinase superfamily protein): involved in, IMP PMID:21904115
- MKK6 (MAP kinase kinase 6): involved in, IMP PMID:21904115
- EXPA14 (expansin A14): involved in, IMP PMID:22974309; IBA
- WOX11 (WUSCHEL related homeobox 11): involved in, IBA
- LBD13 (LOB domain-containing protein 13): acts upstream of or within, IMP PMID:30627888 | involved in, IBA
- ICK1 (Cyclin-dependent kinase inhibitor family protein): acts upstream of or within, IMP PMID:18005227
- LACS2 (long-chain acyl-CoA synthetase 2): acts upstream of or within, IMP PMID:18952782
- WOX12 (WUSCHEL related homeobox 12): involved in, IBA
- AMT1;3 (ammonium transporter 1;3): acts upstream of or within, IMP PMID:21119058
- LRS1 (Transducin/WD40 repeat-like superfamily protein): acts upstream of or within, IMP PMID:20118918
- AGL79 (AGAMOUS-like 79): acts upstream of or within, IMP PMID:29354153
- NPH4 (Transcriptional factor B3 family protein / auxin-responsive factor AUX/IAA-like protein): acts upstream of or within, IGI with ARF19 PMID:17259263 | involved in, IBA
- IAA8 (indoleacetic acid-induced protein 8): acts upstream of or within, IMP PMID:22912871
- PLP1 (Acyl transferase/acyl hydrolase/lysophospholipase superfamily protein): acts upstream of or within, IMP PMID:20053799 | involved in, IBA
- AT2G42490 (Copper amine oxidase family protein): acts upstream of or within, IMP PMID:28992128
- GN (sec7 domain-containing protein): acts upstream of or within, IMP PMID:18394892
- RLF: acts upstream of or within, IMP PMID:20230485
- NEK5 (Serine/Threonine kinase catalytic domain protein): involved in, IMP PMID:21801253
- AT1G71090 (Auxin efflux carrier family protein): involved in, IMP PMID:22504182
- AMT1;1 (ammonium transporter 1;1): acts upstream of or within, IMP PMID:21119058
- PLP5 (PATATIN-like protein 5): involved in, IMP PMID:20053799; IBA
- ATXR2 (histone-lysine N-methyltransferase ATXR2): acts upstream of or within positive effect, IMP PMID:29517958
- CYCA2;3 (CYCLIN A2;3): acts upstream of or within, IGI with CYCA2;4, CYC3B PMID:21772250; IGI with CYCA2;4, CYCA2;1 PMID:21772250
- LBD16 (lateral organ boundaries-domain 16): acts upstream of or within, IMP PMID:17259263 | involved in, IGI with LBD18 PMID:19717544
- PMT5 (polyol/monosaccharide transporter 5): involved in, IMP PMID:23684976
- LBD29 (lateral organ boundaries-domain 29): acts upstream of or within, IMP PMID:17259263
- ASB1 (anthranilate synthase beta subunit 1): acts upstream of or within, IMP PMID:18435826
- AIL7 (AINTEGUMENTA-like 7): acts upstream of or within, IGI with AIL6, AIL5, AIL7 PMID:29078398 | involved in, IBA
- AIL6 (AINTEGUMENTA-like 6): acts upstream of or within, IGI with AIL6, AIL5, AIL7 PMID:29078398 | involved in, IBA
- CEG (F-box and associated interaction domains-containing protein): acts upstream of or within, IMP PMID:16525894
- SRD2 (snRNA activating complex family protein): involved in, IMP PMID:20965997
- TADA (tRNA arginine adenosine deaminase): involved in, IMP PMID:36142550
- AtHB23 (homeobox protein 23): acts upstream of or within, IDA PMID:31444832
- LBD18 (LOB domain-containing protein 18): acts upstream of or within, IMP PMID:22699776 | involved in, IMP PMID:19717544
- XIP1 (Leucine-rich repeat transmembrane protein kinase family protein): involved in, IMP PMID:27296247
- AUX1 (Transmembrane amino acid transporter family protein): acts upstream of or within, IMP PMID:17215297; IGI with LAX3 PMID:18622388
- HB-2 (homeobox protein 2): acts upstream of or within, IMP PMID:10477292
- ARF19 (auxin response factor 19): acts upstream of or within, IGI with NPH4 PMID:17259263 | involved in, IBA
- CR4 (crinkly4): acts upstream of or within, IMP PMID:18948541
- AT5G66815 (uncharacterized protein): involved in, IMP PMID:27296247

GO term: lateral root formation
The process that gives rise to a lateral root. This process pertains to the initial formation of a structure from unspecified parts. A lateral root primordium represents an organized group of cells derived from the root pericycle that will differentiate into a new root, as opposed to the initiation of the main root from the embryo proper.
Identifier: GO:0010311
Synonyms: lateral root primordium development
Parent terms: is a post-embryonic development; is a plant organ formation; part of lateral root morphogenesis
